Structure: upper jaw incisor (part 2 of 2)
Species: Mus musculus
Database: Alliance of Genome Resources curated wild-type expression
Identifier: EMAPA:17939
Parent terms: is a incisor; part of upper jaw tooth
Child terms with annotated genes: upper jaw incisor epithelium (40); upper jaw incisor mesenchyme (34)
Aspect: anatomical structure

Genes expressed here, continued:
- Smad2: (TS23, immunohistochemistry) PMID:18329379
- Krt18: (TS23, RNA in situ) PMID:21267068
- Fgd1: (TS23, RNA in situ) PMID:21267068
- Htra1: (TS23, RNA in situ) PMID:21267068
- Psmd12: (TS23, RNA in situ) PMID:21267068
- Kif4 (kinesin family member 4): (TS23, RNA in situ) PMID:21267068
- Ddhd1: (TS23, RNA in situ) PMID:21267068
- Slc16a2: (TS23, RNA in situ) PMID:21267068
- Klf2: (TS23, RNA in situ) PMID:21267068
- Syt1: (TS23, RNA in situ) PMID:21267068
- Mllt3: (TS23, RNA in situ) PMID:21267068
- Sart1: (TS23, RNA in situ) PMID:21267068
- Lsp1: (TS23, RNA in situ) PMID:21267068
- Aldoart2: (TS23, RNA in situ) PMID:21267068
- Col13a1: (TS23, RNA in situ) PMID:21267068
- Ezr: (TS23, RNA in situ) PMID:21267068
- Mpped1: (TS23, RNA in situ) PMID:21267068
- Frzb: (TS23, RNA in situ) PMID:21267068
- Timp3 (tissue inhibitor of metalloproteinase 3): (TS23, RNA in situ) PMID:21267068
- Slc39a4: (TS23, RNA in situ) PMID:21267068
- Mrpl24: (TS23, RNA in situ) PMID:21267068
- Zmat4: (TS23, RNA in situ) PMID:21267068
- 4833439L19Rik: (TS23, RNA in situ) PMID:21267068
- Pik3r1: (TS23, RNA in situ) PMID:21267068
- Pbk: (TS23, RNA in situ) PMID:21267068
- Sox2: (TS23, RNA in situ) PMID:21267068
- Snurf (SNRPN upstream reading frame): (TS23, RNA in situ) PMID:21267068
- Tbrg1: (TS23, RNA in situ) PMID:21267068
- Rassf9: (TS23, RNA in situ) PMID:21267068
- Fadd (Fas associated via death domain): (TS27, RT-PCR) PMID:20487000; (TS28, RT-PCR) PMID:20487000
- Stx18 (syntaxin 18): (TS23, RNA in situ) PMID:21267068
- Ppme1: (TS23, RNA in situ) PMID:21267068
- Zfp219: (TS23, RNA in situ) PMID:21267068
- Ifngr1: (TS23, RNA in situ) PMID:21267068
- Irx1: (TS23, RNA in situ) PMID:21267068; (TS21, RNA in situ) PMID:11520674
- Nop2: (TS23, RNA in situ) PMID:21267068
- Fkbp11: (TS23, RNA in situ) PMID:21267068
- Sost: (TS27, RNA in situ) PMID:38274045; (TS25, RNA in situ) PMID:38274045; 4 more
- Kdf1 (keratinocyte differentiation factor 1): (TS23, RNA in situ) PMID:21267068
- Rnf138: (TS23, RNA in situ) PMID:21267068
- Dlx3: (TS23, RNA in situ) PMID:21267068
- Slc7a5: (TS23, RNA in situ) PMID:21267068
- Exosc7: (TS23, RNA in situ) PMID:21267068
- Pkp1: (TS23, RNA in situ) PMID:21267068
- Nupr1: (TS23, RNA in situ) PMID:21267068
- Chst13: (TS26, RNA in situ) PMID:15953540
- Chaf1b: (TS23, RNA in situ) PMID:21267068
- Lmnb1: (TS23, RNA in situ) PMID:21267068
- Phlda1: (TS23, RNA in situ) PMID:21267068
- Stmn2: (TS23, RNA in situ) PMID:21267068
- Cachd1: (TS23, RNA in situ) PMID:21267068
- Ptgfr: (TS23, RNA in situ) PMID:21267068
- Zfp703: (TS23, RNA in situ) PMID:21267068
- Krt7: (TS23, RNA in situ) PMID:21267068
- Shmt1: (TS23, RNA in situ) PMID:21267068
- Nutf2: (TS23, RNA in situ) PMID:21267068
- Erp44: (TS23, RNA in situ) PMID:21267068
- Paral1: (TS23, RNA in situ) PMID:21267068
- Laptm4b: (TS23, RNA in situ) PMID:21267068
- Vangl2: (TS23, RNA in situ) PMID:21267068
- Dmd: (TS23, RNA in situ) PMID:21267068
- Fdft1: (TS23, RNA in situ) PMID:21267068
- Ung (uracil DNA glycosylase): (TS23, RNA in situ) PMID:21267068
- Ints15: (TS23, RNA in situ) PMID:21267068
- St14: (TS23, RNA in situ) PMID:21267068
- Trim29: (TS23, RNA in situ) PMID:21267068
- Actl6a (actin-like 6A): (TS23, RNA in situ) PMID:21267068
- Lamc2: (TS23, RNA in situ) PMID:21267068; (TS27, RT-PCR) PMID:20487000; 1 more
- Tmem9: (TS23, RNA in situ) PMID:21267068
- Mrpl20: (TS23, RNA in situ) PMID:21267068
- Slc6a6: (TS23, RNA in situ) PMID:21267068
- Trp63: (TS23, RNA in situ) PMID:21267068
- Tspan6: (TS23, RNA in situ) PMID:21267068
- Esrp2: (TS23, RNA in situ) PMID:21267068
- Cxxc4: (TS23, RNA in situ) PMID:21267068
- Inip: (TS23, RNA in situ) PMID:21267068
- Nefl: (TS23, RNA in situ) PMID:21267068
- Eppk1: (TS23, RNA in situ) PMID:21267068
- Hs3st2: (TS23, RNA in situ) PMID:21267068
- Eloc: (TS23, RNA in situ) PMID:21267068
- Crtac1: (TS23, RNA in situ) PMID:21267068
- Akirin1 (akirin 1): (TS23, RNA in situ) PMID:21267068
- Efnb1: (TS23, RNA in situ) PMID:21267068
- Dtx2: (TS23, RNA in situ) PMID:21267068
- Prim2: (TS23, RNA in situ) PMID:21267068
- Snrpn: (TS23, RNA in situ) PMID:21267068
- Dusp6: (TS23, RNA in situ) PMID:21267068
- Lama1: (TS27, RT-PCR) PMID:20487000; (TS28, RT-PCR) PMID:20487000
- Dusp9: (TS23, RNA in situ) PMID:21267068
- Ptch1 (patched 1): (TS23, RNA in situ) PMID:21267068; (TS21, RNA in situ) PMID:9655803; 1 more
- Uqcrh: (TS23, RNA in situ) PMID:21267068
- C1qtnf1: (TS23, RNA in situ) PMID:21267068
- Pithd1: (TS23, RNA in situ) PMID:21267068
- Orai2: (TS23, RNA in situ) PMID:21267068
- Pdxk: (TS23, RNA in situ) PMID:21267068
- Acaa1b: (TS23, RNA in situ) PMID:21267068
- Lpin1: (TS23, RNA in situ) PMID:21267068
- Taok1: (TS23, RNA in situ) PMID:21267068
- Krt16: (TS23, RNA in situ) PMID:21267068
- Dbr1: (TS23, RNA in situ) PMID:21267068
- Casp8ap2: (TS23, RNA in situ) PMID:21267068
- Kcnj14: (TS23, RNA in situ) PMID:21267068
- Slc36a1 (solute carrier family 36 (proton/amino acid symporter), member 1): (TS23, RNA in situ) PMID:21267068
- Nectin4: (TS23, RNA in situ) PMID:21267068
- Brca1: (TS23, RNA in situ) PMID:21267068
- Patz1: (TS23, RNA in situ) PMID:21267068
- Arid1a: (TS23, RNA in situ) PMID:21267068
- Fam110d: (TS23, RNA in situ) PMID:21267068
- Bmp2 (bone morphogenetic protein 2): (TS21, RNA in situ) PMID:10704389
- Pros1: (TS23, RNA in situ) PMID:21267068
- Wscd1: (TS23, RNA in situ) PMID:21267068
- Serinc5: (TS23, RNA in situ) PMID:21267068
- Dctpp1: (TS23, RNA in situ) PMID:21267068
- Ctbp2: (TS23, RNA in situ) PMID:21267068
- Fgf1: (TS23, RNA in situ) PMID:21267068
- Gcat: (TS23, RNA in situ) PMID:21267068
- 1810055G02Rik: (TS23, RNA in situ) PMID:21267068
- Msx2: (TS23, RNA in situ) PMID:21267068
- Gjb3: (TS23, RNA in situ) PMID:21267068
- Cldn10: (TS23, RNA in situ) PMID:21267068
- Slc16a1: (TS23, RNA in situ) PMID:21267068
- Prrx2: (TS23, RNA in situ) PMID:21267068
- Nrip1: (TS23, RNA in situ) PMID:21267068
- Psmb3: (TS23, RNA in situ) PMID:21267068
- Mapkapk3: (TS23, RNA in situ) PMID:21267068
- Vgll4: (TS23, RNA in situ) PMID:21267068
- Peli1: (TS23, RNA in situ) PMID:21267068
- Gnrh1: (TS21, RNA in situ) PMID:15155575; (TS28, immunohistochemistry) PMID:15155575; 1 more
- Arl11: (TS23, RNA in situ) PMID:21267068
- Mki67: (TS22, immunohistochemistry) PMID:22753148
- Pdhx: (TS23, RNA in situ) PMID:10568747
- Gpx3: (TS23, RNA in situ) PMID:21267068
- Rcc2: (TS23, RNA in situ) PMID:21267068
- Pola2: (TS27, RT-PCR) PMID:20487000; (TS23, RNA in situ) PMID:21267068; 1 more
- Sostdc1: (TS23, RNA in situ) PMID:21267068
- Nell2: (TS23, RNA in situ) PMID:21267068
- Mtcl1: (TS23, RNA in situ) PMID:21267068
- Ca12: (TS23, RNA in situ) PMID:21267068
- Uchl1: (TS23, RNA in situ) PMID:21267068
- Syt13: (TS23, RNA in situ) PMID:21267068
- Prpf38a: (TS23, RNA in situ) PMID:21267068
- Ide: (TS23, RNA in situ) PMID:21267068
- Actn3: (TS28, RT-PCR) PMID:20487000; (TS27, RT-PCR) PMID:20487000
- Irf6: (TS23, RNA in situ) PMID:21267068
- Mef2c: (TS23, RNA in situ) PMID:21267068
- Tgif2: (TS23, RNA in situ) PMID:21267068
- Dtymk: (TS23, RNA in situ) PMID:21267068
- Pdk1: (TS23, RNA in situ) PMID:21267068
- Txnrd1: (TS23, RNA in situ) PMID:21267068
- Kctd1: (TS23, RNA in situ) PMID:21267068
- Preb: (TS23, RNA in situ) PMID:21267068
- Iars1 (isoleucyl-tRNA synthetase 1): (TS23, RNA in situ) PMID:21267068
- Sema3d: (TS23, RNA in situ) PMID:21267068
- Jak1: (TS23, RNA in situ) PMID:21267068
- Ube2e1: (TS23, RNA in situ) PMID:21267068
- Gm5648: (TS23, RNA in situ) PMID:21267068
- Schip1: (TS23, RNA in situ) PMID:21267068
- Ccn2: (TS23, RNA in situ) PMID:21267068
- Cyfip1: (TS23, RNA in situ) PMID:21267068
- Myb (Myb proto-oncogene, transcription factor): (TS23, RNA in situ) PMID:21267068
- Opa3: (TS22, RNA in situ) PMID:27106103
- Fads2b: (TS23, RNA in situ) PMID:21267068
- Krt10: (TS23, RNA in situ) PMID:21267068
- Clu (clusterin): (TS27, RT-PCR) PMID:20487000; (TS28, RT-PCR) PMID:20487000
- Nipsnap1: (TS23, RNA in situ) PMID:21267068
- Hmga1b: (TS23, RNA in situ) PMID:21267068
- Runx1: (TS23, RNA in situ) PMID:21267068
- Cntf: (TS26, RNA in situ) PMID:16765103
- Rnmt: (TS23, RNA in situ) PMID:21267068
- 4931406H21Rik: (TS23, RNA in situ) PMID:21267068
- Lypd1: (TS23, RNA in situ) PMID:21267068
- Mob3b: (TS23, RNA in situ) PMID:21267068
- Calb1: (TS27, RT-PCR) PMID:20487000; (TS25, RT-PCR) PMID:20487000; 3 more
- Olfml3: (TS23, RNA in situ) PMID:21267068
- Adi1: (TS23, RNA in situ) PMID:21267068
- Exo1: (TS23, RNA in situ) PMID:21267068
- Spock1: (TS23, RNA in situ) PMID:21267068
- Ssr4: (TS23, RNA in situ) PMID:21267068
- Bmp4: (TS21, RNA in situ) PMID:41253813
- Fermt1: (TS23, RNA in situ) PMID:21267068
- Loxl3: (TS23, RNA in situ) PMID:21267068
- Smurf1: (TS23, RNA in situ) PMID:21267068
- S1pr2: (TS23, RNA in situ) PMID:21267068
- Cldn1: (TS23, RNA in situ) PMID:21267068
- Brd2: (TS23, RNA in situ) PMID:21267068
- Olfml2b: (TS23, RNA in situ) PMID:21267068
- Diaph3: (TS23, RNA in situ) PMID:21267068
- Gm16434: (TS23, RNA in situ) PMID:21267068
- Ap1m2: (TS23, RNA in situ) PMID:21267068
- Fam216a (family with sequence similarity 216, member A): (TS23, RNA in situ) PMID:21267068
- Smc4: (TS23, RNA in situ) PMID:21267068
- Pklr: (TS23, RNA in situ) PMID:21267068
- Cdh2: (TS23, RNA in situ) PMID:21267068
- Tspear: (TS23, RNA in situ) PMID:21267068
- Ralgps2 (Ral GEF with PH domain and SH3 binding motif 2): (TS23, RNA in situ) PMID:21267068
- Btf3: (TS23, RNA in situ) PMID:21267068
- Dlx2: (TS22, RNA in situ) PMID:18329379; (TS21, RNA in situ) PMID:18329379; 1 more
- Uck2: (TS23, RNA in situ) PMID:21267068
- Tfip11: (TS23, RNA in situ) PMID:21267068
- Nop14: (TS23, RNA in situ) PMID:21267068
- Copb2: (TS23, RNA in situ) PMID:21267068
- Trrap: (TS23, RNA in situ) PMID:21267068
- Synpo: (TS23, RNA in situ) PMID:21267068
- Pcsk9: (TS23, RNA in situ) PMID:21267068
- Psme3ip1: (TS23, RNA in situ) PMID:21267068
- Ermp1: (TS23, RNA in situ) PMID:21267068
- Myo19: (TS23, RNA in situ) PMID:21267068
- Enpp1: (TS23, RNA in situ) PMID:21267068
- Tmem184c: (TS23, RNA in situ) PMID:21267068
- Trmt10c: (TS23, RNA in situ) PMID:21267068
- Lrp4 (low density lipoprotein receptor-related protein 4): (TS23, RNA in situ) PMID:21267068
- Slc38a7: (TS23, RNA in situ) PMID:21267068
- Jmjd6: (TS23, RNA in situ) PMID:21267068
- Bdp1: (TS23, RNA in situ) PMID:21267068
- Mir210: (TS28, RT-PCR) PMID:20487000; (TS25, RT-PCR) PMID:20487000; 1 more
- Klk4: (TS28, RT-PCR) PMID:20487000; (TS27, RT-PCR) PMID:20487000; 2 more
- Bdh1: (TS23, RNA in situ) PMID:21267068
- Polr2b: (TS23, RNA in situ) PMID:21267068
- Nedd9: (TS23, RNA in situ) PMID:21267068
- Mfsd2a: (TS23, RNA in situ) PMID:21267068
- Snx5 (sorting nexin 5): (TS23, RNA in situ) PMID:21267068
- Nat10: (TS23, RNA in situ) PMID:21267068
- Hsp90aa1: (TS23, RNA in situ) PMID:21267068
- Emc8: (TS23, RNA in situ) PMID:21267068
- Adamts20: (TS23, RNA in situ) PMID:21267068
- Hmga1 (high mobility group AT-hook 1): (TS23, RNA in situ) PMID:21267068
- Tent4a: (TS23, RNA in situ) PMID:21267068
- A130010J15Rik: (TS23, RNA in situ) PMID:21267068
- Ifrd1: (TS23, RNA in situ) PMID:21267068
- Fras1: (TS23, RNA in situ) PMID:21267068
- Vdr: (TS27, RNA in situ) PMID:42261672; (TS28, RNA in situ) PMID:42261672
- Psma3: (TS23, RNA in situ) PMID:21267068
- Hdgf: (TS23, RNA in situ) PMID:21267068
- Mir145a: (TS25, RT-PCR) PMID:20487000; (TS27, RT-PCR) PMID:20487000; 1 more
- Kank1: (TS23, RNA in situ) PMID:21267068
- Slc2a1: (TS23, RNA in situ) PMID:21267068
- Efnb2: (TS23, RNA in situ) PMID:21267068
- Bcor: (TS23, RNA in situ) PMID:21267068
- Ccna2: (TS27, RT-PCR) PMID:20487000; (TS28, RT-PCR) PMID:20487000
- Frem2: (TS23, RNA in situ) PMID:21267068
- Epb41l4a: (TS23, RNA in situ) PMID:21267068
- Tnni1: (TS23, RNA in situ) PMID:21267068
- S100a10: (TS23, RNA in situ) PMID:21267068
- Nts: (TS23, RNA in situ) PMID:21267068
- Dpep1: (TS23, RNA in situ) PMID:21267068
- Has3 (hyaluronan synthase 3): (TS23, RNA in situ) PMID:21267068
- Cntn6: (TS23, RNA in situ) PMID:21267068
- Trappc4: (TS23, RNA in situ) PMID:21267068
- Tafa4: (TS23, RNA in situ) PMID:21267068
- Pdcd7: (TS23, RNA in situ) PMID:21267068
- Jag2: (TS23, RNA in situ) PMID:21267068
- Prr15: (TS23, RNA in situ) PMID:21267068
- Fzd1: (TS23, RNA in situ) PMID:21267068
- Tpgs2: (TS23, RNA in situ) PMID:21267068
- Grhl2 (grainyhead like transcription factor 2): (TS23, RNA in situ) PMID:21267068
- Itga6: (TS23, RNA in situ) PMID:21267068
- Pald1: (TS23, RNA in situ) PMID:21267068
- Cyp3a11: (TS23, RNA in situ) PMID:21267068
- Plod3: (TS23, RNA in situ) PMID:21267068
- Stat3: (TS28, RT-PCR) PMID:20487000; (TS27, RT-PCR) PMID:20487000
- Acvr2b: (TS23, RNA in situ) PMID:21267068
- Itgb4: (TS23, RNA in situ) PMID:21267068
- Srd5a1 (steroid 5 alpha-reductase 1): (TS23, RNA in situ) PMID:21267068
- Ciapin1: (TS23, RNA in situ) PMID:21267068
- B4galnt1: (TS23, RNA in situ) PMID:21267068
- Pgk1: (TS23, RNA in situ) PMID:21267068
- Prkar1a (protein kinase, cAMP dependent regulatory, type I, alpha): (TS22, RNA in situ) PMID:24755349; (TS21, RNA in situ) PMID:24755349
- Usp53: (TS23, RNA in situ) PMID:21267068
- Slc35g2: (TS23, RNA in situ) PMID:21267068
- Cdcp1: (TS23, RNA in situ) PMID:21267068
- Fabp5: (TS23, RNA in situ) PMID:21267068
- Irx2 (Iroquois homeobox 2): (TS21, RNA in situ) PMID:11520674; (TS23, RNA in situ) PMID:21267068
- Pitx2: (TS23, RNA in situ) PMID:21267068
- Get3: (TS23, RNA in situ) PMID:21267068
- Greb1: (TS23, RNA in situ) PMID:21267068
- Grb7: (TS23, RNA in situ) PMID:21267068
- Cycs (cytochrome c, somatic): (TS23, RNA in situ) PMID:21267068
- Lyar: (TS23, RNA in situ) PMID:21267068
- Runx3: (TS23, RNA in situ) PMID:21267068
- Flnb: (TS23, RNA in situ) PMID:21267068
- Matn4: (TS27, immunohistochemistry) PMID:11279097
- Limk2: (TS23, RNA in situ) PMID:21267068
- Cnot8: (TS23, RNA in situ) PMID:21267068
- Pard6g: (TS23, RNA in situ) PMID:21267068
- Ankrd6: (TS23, RNA in situ) PMID:21267068
- Crym: (TS23, RNA in situ) PMID:21267068
- Dazap2: (TS23, RNA in situ) PMID:21267068
- Acot7: (TS23, RNA in situ) PMID:21267068
- Slc35b1 (solute carrier family 35, member B1): (TS23, RNA in situ) PMID:21267068
- Prnp: (TS23, RNA in situ) PMID:21267068
- Acsl1 (acyl-CoA synthetase long-chain family member 1): (TS23, RNA in situ) PMID:21267068
- Tmed3: (TS23, RNA in situ) PMID:21267068
- Luzp1: (TS23, RNA in situ) PMID:21267068
- Tulp4: (TS23, RNA in situ) PMID:21267068
- Cep68: (TS23, RNA in situ) PMID:21267068
- Pappa2 (pappalysin 2): (TS23, RNA in situ) PMID:21267068
- Ncapg: (TS23, RNA in situ) PMID:21267068
- Lztfl1: (TS26, RNA in situ) PMID:16765103
- Gnl3: (TS23, RNA in situ) PMID:21267068
- Mtap: (TS23, RNA in situ) PMID:21267068
- Psma1: (TS23, RNA in situ) PMID:21267068
- Asf1a: (TS23, RNA in situ) PMID:21267068
- Cyp51: (TS23, RNA in situ) PMID:21267068
- Mrps27: (TS23, RNA in situ) PMID:21267068
- Gbp10: (TS23, RNA in situ) PMID:21267068
- Krt4: (TS23, RNA in situ) PMID:21267068
- Epha7: (TS23, RNA in situ) PMID:21267068
- Mirlet7c-1 (microRNA let7c-1): (TS27, RT-PCR) PMID:20487000; (TS25, RT-PCR) PMID:20487000; 1 more
- Jun: (TS21, RNA in situ) PMID:39320016
- Ctse: (TS23, RNA in situ) PMID:21267068
- Ctsh: (TS27, RT-PCR) PMID:20487000; (TS28, RT-PCR) PMID:20487000
- Slc26a7: (TS23, RNA in situ) PMID:21267068
- Dst: (TS23, RNA in situ) PMID:21267068
- Map3k1: (TS23, RNA in situ) PMID:21267068
- Acaa1a (acetyl-Coenzyme A acyltransferase 1A): (TS23, RNA in situ) PMID:21267068
- Ripk3: (TS23, RNA in situ) PMID:21267068
- Nhlrc2: (TS23, RNA in situ) PMID:21267068
- Slc12a2: (TS23, RNA in situ) PMID:21267068
- Kyat1: (TS23, RNA in situ) PMID:21267068
- Fasn: (TS23, RNA in situ) PMID:21267068
- Rai14: (TS23, RNA in situ) PMID:21267068
- Stk40: (TS23, RNA in situ) PMID:21267068
- Pax9: (TS23, RNA in situ) PMID:21267068
- Syap1: (TS23, RNA in situ) PMID:21267068
- Wdr43: (TS23, RNA in situ) PMID:21267068
- Lipg: (TS23, RNA in situ) PMID:21267068
- Mthfd1 (methylenetetrahydrofolate dehydrogenase (NADP+ dependent), methenyltetrahydrofolate cyclohydrolase, formyltetrahydrofolate synthase): (TS23, RNA in situ) PMID:21267068
- Insig1: (TS23, RNA in situ) PMID:21267068
- Gtf2h2: (TS23, RNA in situ) PMID:21267068
- Hook2 (hook microtubule tethering protein 2): (TS23, RNA in situ) PMID:21267068
- Alpl: (TS23, RNA in situ) PMID:21267068
- Por: (TS23, RNA in situ) PMID:21267068
- Ist1: (TS23, RNA in situ) PMID:21267068
- Taco1: (TS23, RNA in situ) PMID:21267068
- Ppil1: (TS23, RNA in situ) PMID:21267068
- Irs2: (TS23, RNA in situ) PMID:21267068
- Scube3: (TS21, RNA in situ) PMID:17258941; (TS21, knock-in reporter) PMID:20957652
- Dsg2: (TS23, RNA in situ) PMID:21267068
- Haus1: (TS23, RNA in situ) PMID:21267068
- Erbb2 (erb-b2 receptor tyrosine kinase 2): (TS23, RNA in situ) PMID:21267068
- Mcfd2: (TS23, RNA in situ) PMID:21267068
- Carm1: (TS26, immunohistochemistry) PMID:12756295
- Fdps: (TS23, RNA in situ) PMID:21267068
- Csrp1: (TS23, RNA in situ) PMID:21267068
- Sat1: (TS23, RNA in situ) PMID:21267068
- Tgfb1: (TS23, RNA in situ) PMID:21267068
- Firre: (TS23, RNA in situ) PMID:21267068
- Casp6: (TS23, RNA in situ) PMID:21267068
- Prss23: (TS23, RNA in situ) PMID:21267068
- Amd2: (TS23, RNA in situ) PMID:21267068
- Sox4: (TS23, RNA in situ) PMID:21267068
- Ago1: (TS23, RNA in situ) PMID:21267068
- Acat2: (TS23, RNA in situ) PMID:21267068
- Gtf2h5: (TS23, RNA in situ) PMID:21267068
- Mafg: (TS23, RNA in situ) PMID:21267068
- Tubg2: (TS23, RNA in situ) PMID:21267068
- Hip1r: (TS25, RNA in situ) PMID:24712472; (TS23, RNA in situ) PMID:21267068
- Nudt11 (nudix hydrolase 11): (TS23, RNA in situ) PMID:21267068
- Dsp: (TS23, RNA in situ) PMID:21267068
- Nuak1 (NUAK family, SNF1-like kinase, 1): (TS23, RNA in situ) PMID:21267068
- Thy1: (TS23, RNA in situ) PMID:21267068
- Trim25: (TS23, RNA in situ) PMID:21267068
- Olfm1: (TS23, RNA in situ) PMID:21267068
- Timcc: (TS23, RNA in situ) PMID:21267068
- Tiam1: (TS23, RNA in situ) PMID:21267068
- Elf1: (TS23, RNA in situ) PMID:21267068
- Reep2: (TS23, RNA in situ) PMID:21267068
- Orc5: (TS23, RNA in situ) PMID:21267068
- Trip13: (TS23, RNA in situ) PMID:21267068

Further genes annotated to more specific terms (26):
- Alcam (activated leukocyte cell adhesion molecule)
- Aldh1a1 (aldehyde dehydrogenase family 1, subfamily A1)
- Aldh1a2 (aldehyde dehydrogenase family 1, subfamily A2)
- Appl2 (adaptor protein, phosphotyrosine interaction, PH domain and leucine zipper containing 2)
- Bmp6 (bone morphogenetic protein 6)
- Bmpr1a (bone morphogenetic protein receptor, type 1A)
- Bmpr1b (bone morphogenetic protein receptor, type 1B)
- Chrd (chordin)
- Ctnnb1 (catenin beta 1)
- Fbln1 (fibulin 1)
- Fgf10 (fibroblast growth factor 10)
- Grem1 (gremlin 1, DAN family BMP antagonist)
- Gtf2ird1 (general transcription factor II I repeat domain-containing 1)
- Hey1 (hairy/enhancer-of-split related with YRPW motif 1)
- Hey2 (hairy/enhancer-of-split related with YRPW motif 2)
- Kit (Kit proto-oncogene receptor tyrosine kinase)
- Lfng (LFNG O-fucosylpeptide 3-beta-N-acetylglucosaminyltransferase)
- Nog (noggin)
- Notch2 (notch 2)
- Pcdhga12 (protocadherin gamma subfamily A, 12)
- Reln (reelin)
- Smoc2 (SPARC related modular calcium binding 2)
- Tfap2a (transcription factor AP-2, alpha)
- Tfap2b (transcription factor AP-2 beta)
- Timp1 (tissue inhibitor of metalloproteinase 1)
- Yeats4 (YEATS domain containing 4)
